Organism: Homo sapiens
Source: ChEA3 tissue library, all tissues
Content: genes co-expressed with the factor in samples of this tissue

Co-expressed genes (300):
ZNF354A TUBBP5 MKRN6P ZNF840P KPNA7 NLRP9 NLRP4 NLRP13 POM121L4P GDF9 TUBB7P ADAM21P1 TUBB8P4 AP5M1 H1-8 ACCSL OOEP TUBB8P7 C11orf40 CLLU1-AS1 RP11-486B10.4 PABPN1L ACTL8 YEATS4 TMX3
NLRP11 CCNB3 HNRNPA1P8 CTD-2285G11.1 TUBB8 PROSER2 C4orf50 BOD1 ALG1L15P SH2D4A REC114 ZAR1L RP1-253B10.1 EBLN1 IGBP1P3 TPRXL WEE2 IQUB ZP4 EIF4E1B BCL2L10 AC138035.3 TRIM77 CFAP58 BTG4
RP3-454G6.2 RP11-1036E20.7 GEMIN5 EZHIP DPPA3 TECTA TUBB8B RP11-327P2.7 FAM220A GTF2A1L RP11-403I13.4 H1-1 ZAR1 HSF2BP NLRP5 SOHLH2 FAM120C DNMT1 DMRTB1 PUDP ADAD1 OOSP2 AC018641.7 ZP2 CAPN13
RP11-374M1.10 KHDC3L DCDC2 RBM46 PKD1L3 PDE6C BRCC3P1 TAS2R20 UBE2Q2 OR8G5 WFIKKN2 BMS1P3 CH507-42P11.2 DPPA5 RP11-697N18.3 PDE8B EIF1P4 PAIP1 AC004381.8 IMPG2 TNPO1P3 TUBB8P9 AURKC RBP3 TENT4A
ZNF676 ZC2HC1B TLE6 RIIAD1 PROSER1 FIGLA ARB2BP SAXO1 MAEL PGAM1P10 SUPT20HL2 RP11-369J21.13 ASS1P11 CENPVL3 CNBD1 TCL1A RP11-569D9.5 RP11-777F6.3 CLSTN2 GABRR3 LMOD1 SLC6A5 OTX2 FAM13A DEPDC7
ZNF215 CDK7 ACTG1P23 UNC13C PHEX GPAA1P1 PADI6 SCAMP1 RP11-723O4.6 CGGBP1 OOSP1 ARMC2 ZNF155 CCDC6 SLC38A8 IPO8 EIF4EP3 PARL ZP1 KDM1B GAS2L1P2 HENMT1 IWS1 TUBB8P8 NCAPD2P1
USP2 SPDYC DLGAP5 BMP15 PTTG1 EIF4ENIF1 LNPEP RP1-224A6.8 PCP4L1 NAA11 GPR39 RP11-403I13.9 ANKAR CTD-2104P17.1 MSRA ZNF236 ZNF518A MATK GS1-115G20.2 TUBB8P11 WASHC2FP KCNV2 ABHD14B MYCN ZP3
TUBB8P10 RP11-341D18.2 PPP4R4 AC011242.5 ERVV-2 RNF17 RP11-545A16.3 MTCO1P1 NANOS1 AC010091.1 PCBP2 CSPG4P11 DAP3 OFD1P6Y BMP6 GOLGA8M AACSP1 AL161905.1 CUL5 AC226119.4 CSPG4P13 SIN3A ZCRB1 SLC17A1 MICAL2
OVGP1 ZFP2 TCP10L3 DNM1P34 PNLDC1 G6PC2 CCDC27 TUBB8P6 FGF14 AC092664.1 SPDL1 GNAT2 STAG3 IGLL3P RPL23AP20 MYO1H GAS2 NCOR1P1 SERTM2 SRMS HADH ENPP7P4 FAM228A NPM2 RP11-535M15.2
ABCC6P1 R3HDM2 RP11-137J7.3 HMGB1P47 CTD-2547E10.6 GYG1 CSAG4 MTMR3 HDGFL1 KRT16P1 RP11-123K3.4 TIAM1 TDRD1 FAAHP1 CTD-2200P10.1 YTHDF3 ANKRD18DP RP11-73B2.6 NEK3 ERO1B ZNF728 SYCP2 PFKFB2 DCDC2C RP11-390G14.1
RPL7P55 RP11-885B4.2 PDPK2P RNF34 AC005189.6 DDX4 DDX10 PCNA ZNF723 CTD-3105H18.4 SLC5A11 MIA3 GEN1 PGLYRP4 RP11-382B18.5 MEI4 RP11-23J9.7 B3GNT2 OXT CFAP96 KB-1562D12.2 HPF1 ZNF57 BMS1P2 RP11-343C2.9
EGFLAM KCNK9 OR2C3 RNF38 HERC6 ZBTB45P1 GNA14 KRT18P13 TNFSF12-TNFSF13 RP11-471B18.1 RP11-529J17.3 MAP2K1P1 OR2A9P SMC6 ASTL ZNF695 UBXN8 DCAF4L2 USH2A PRDM10 RP3-408N23.4 UHRF1 HMGB2P1 GUCY1A1 DAZL

Transcription factor: ZNF727 (zinc finger protein 727)
